Organism: Homo sapiens
Source: Harmonizome dataset GeneRIF Biological Term Annotations
Set type: biological term
Association: gene-biological term associations from literature-supported statements describing functions of genes
Measurement: association by literature curation

Genes (24):
- ATF3 (activating transcription factor 3)
- CASP8 (caspase 8)
- CASP8AP2 (caspase 8 associated protein 2)
- CXCL8 (C-X-C motif chemokine ligand 8)
- DAPK1 (death associated protein kinase 1)
- ECRG4 (ECRG4 augurin precursor)
- EPHX2 (epoxide hydrolase 2)
- GLRX (glutaredoxin)
- IKBKG (inhibitor of nuclear factor kappa B kinase regulatory subunit gamma)
- IL1B (interleukin 1 beta)
- IRS2 (insulin receptor substrate 2)
- LPL (lipoprotein lipase)
- MAP4K4 (mitogen-activated protein kinase kinase kinase kinase 4)
- MAPK1 (mitogen-activated protein kinase 1)
- MAPK11 (mitogen-activated protein kinase 11)
- MAPK14 (mitogen-activated protein kinase 14)
- MAPK3 (mitogen-activated protein kinase 3)
- NFKB1 (nuclear factor kappa B subunit 1)
- PPM1B (protein phosphatase, Mg2+/Mn2+ dependent 1B)
- S100A6 (S100 calcium binding protein A6)
- SOD2 (superoxide dismutase 2)
- TGFA (transforming growth factor alpha)
- TNF (tumor necrosis factor)
- TP53 (tumor protein p53)

Gene set: factoralphainduced
